# base-excision repair

Organism: Candida dubliniensis CD36
Source: Gene Ontology annotations
Aspect: biological process
Evidence codes: IEA electronic annotation

In base excision repair, an altered base is removed by a DNA glycosylase enzyme, followed by excision of the resulting sugar phosphate. The small gap left in the DNA helix is filled in by the sequential action of DNA polymerase and DNA ligase.

Genes annotated directly: acts upstream of or within, IEA (5):
CD36_86370, OGG1, CD36_29920, CD36_22560, FPG1

Further genes annotated to more specific terms (1):
CD36_86500

Identifier: GO:0006284
Synonyms: BER
Parent terms: is a DNA repair
Child terms with annotated genes: base-excision repair, AP site formation (1)
